Organism: Homo sapiens
Source: DisGeNET, all sources
Class: Neoplastic Process

Score below 0.1, mostly text-mined (47):
SMUG1, TLR3, MIR155, TNFRSF8, IRF7, TP53, AKT1, ARSL, ATR, CHEK1, EPYC, FLNB, HLA-C, IFNA1, IFNA13, IFNB1, IFNG, IL2RA, IL4, ISG20, MT-CO2, MTX1, NCAM1, PIK3CA, PIK3CB,
PIK3CD, PIK3CG, PTGS2, SATB1, STAT3, TERT, TLR4, USO1, NXF1, SEC14L2, IFIT5, ACAD8, ERVW-1, RTEL1, BCL11B, CGAS, MIR10A, MIR130B, ERVK-20, ERVK-18, MTCO2P12, ERVK-32

Disease: Marek Disease
UMLS: C0024793
